Organism: Homo sapiens
Source: DisGeNET, curated associations
Class: Neoplastic Process

Associated genes (4):
- IDH1 (isocitrate dehydrogenase (NADP(+)) 1): score 0.30; CTD; 1 papers
- IDH2 (isocitrate dehydrogenase (NADP(+)) 2): score 0.30; CTD; 1 papers
- PTEN (phosphatase and tensin homolog): score 0.30; CTD; 1 papers
- YAP1 (Yes1 associated transcriptional regulator): score 0.30; CTD; 1 papers

Disease: Hemangioma, Intramuscular
UMLS: C0205789
